abnormal circulating amylase level
Mus musculus (genes given as human orthologs), Harmonizome dataset MPO Gene-Phenotype Associations

any anomaly in the concentration of a group of amylolytic enzymes that cleave starch, glycogen, and related alpha-1,4-glucans in the blood (Mammalian Phenotype Ontology, MP_0008804)

Link: http://www.informatics.jax.org/searches/Phat.cgi?id=MP:0008804
Set type: phenotype
Association: gene-phenotype associations from phenotyping studies of knockout mice
Measurement: association by various assays depending on phenotype

Genes (48):
- GRIN2D (glutamate ionotropic receptor NMDA type subunit 2D)
- SYTL1 (synaptotagmin like 1)
- THRB (thyroid hormone receptor beta)
- UBE3B (ubiquitin protein ligase E3B)
- RPRD1B (regulation of nuclear pre-mRNA domain containing 1B)
- SCIMP (SLP adaptor and CSK interacting membrane protein)
- MIB2 (MIB E3 ubiquitin protein ligase 2)
- TRPC3 (transient receptor potential cation channel subfamily C member 3)
- MYO6 (myosin VI)
- PDE6B (phosphodiesterase 6B)
- TWF1 (twinfilin actin binding protein 1)
- GFM1 (G elongation factor mitochondrial 1)
- XDH (xanthine dehydrogenase)
- ALDH2 (aldehyde dehydrogenase 2 family member)
- CISD2 (CDGSH iron sulfur domain 2)
- WHRN (whirlin)
- RUVBL1 (RuvB like AAA ATPase 1)
- GIMAP6 (GTPase, IMAP family member 6)
- FHL1 (four and a half LIM domains 1)
- PEX3 (peroxisomal biogenesis factor 3)
- CDH23 (cadherin related 23)
- PHYH (phytanoyl-CoA 2-hydroxylase)
- MAPRE3 (microtubule associated protein RP/EB family member 3)
- MAPK1 (mitogen-activated protein kinase 1)
- HBP1 (HMG-box transcription factor 1)
- OAT (ornithine aminotransferase)
- BTK (Bruton tyrosine kinase)
- ELMO1 (engulfment and cell motility 1)
- NSUN2 (NOP2/Sun RNA methyltransferase 2)
- EIF2B5 (eukaryotic translation initiation factor 2B subunit epsilon)
- SLCO1B3 (solute carrier organic anion transporter family member 1B3)
- USH1C (USH1 protein network component harmonin)
- MYBPC3 (myosin binding protein C3)
- MRAP2 (melanocortin 2 receptor accessory protein 2)
- GNA11 (G protein subunit alpha 11)
- CYBA (cytochrome b-245 alpha chain)
- PER2 (period circadian regulator 2)
- VAMP8 (vesicle associated membrane protein 8)
- RELB (RELB proto-oncogene, NF-kB subunit)
- SECISBP2 (SECIS binding protein 2)
- PITX3 (paired like homeodomain 3)
- ANKRD11 (ankyrin repeat domain 11)
- TNFAIP1 (TNF alpha induced protein 1)
- SLC38A10 (solute carrier family 38 member 10)
- ACSL4 (acyl-CoA synthetase long chain family member 4)
- FBXL3 (F-box and leucine rich repeat protein 3)
- YDJC (YdjC chitooligosaccharide deacetylase homolog)
- H6PD (hexose-6-phosphate dehydrogenase/glucose 1-dehydrogenase)
